# MP_CAMPTOMELIA

Organism: Mus musculus
Source: MSigDB 2026.2.Mm, Mammalian Phenotype Ontology

a skeletal dysplasia characterized by the bending of the long bones of the extremities

Members (5):
- Col1a2 (collagen, type I, alpha 2)
- Tmem107 (transmembrane protein 107)
- Phex (phosphate regulating endopeptidase homolog, X-linked)
- Gli3 (GLI-Kruppel family member GLI3)
- Fstl1 (follistatin-like 1)

Exact source: MP:0011505
